Gene list: dysmetria
Species: Homo sapiens
Database: Harmonizome dataset HPO Gene-Disease Associations
Description: A type of ataxia characterized by the inability to carry out movements with the correct range and motion across the plane of more than one joint related to incorrect estimation of the distances required for targeted movements. (Human Phenotype Ontology, HP_0001310)
Link: http://compbio.charite.de/hpoweb/showterm?id=HP:0001310
Set type: phenotype
Association: gene-phenotype associations by mapping disease genes to disease phenotypes
Measurement: association by data aggregation

Genes (45):
- ABCB7 (ATP binding cassette subfamily B member 7)
- ABHD12 (abhydrolase domain containing 12, lysophospholipase)
- AFG3L2 (AFG3 like matrix AAA peptidase subunit 2)
- ATXN1 (ataxin 1)
- ATXN10 (ataxin 10)
- ATXN2 (ataxin 2)
- ATXN7 (ataxin 7)
- B4GALNT1 (beta-1,4-N-acetyl-galactosaminyltransferase 1)
- CAMTA1 (calmodulin binding transcription activator 1)
- CAV1 (caveolin 1)
- FA2H (fatty acid 2-hydroxylase)
- FMR1 (fragile X messenger ribonucleoprotein 1)
- GBA2 (glucosylceramidase beta 2)
- GJB1 (gap junction protein beta 1)
- GJC2 (gap junction protein gamma 2)
- GRM1 (glutamate metabotropic receptor 1)
- ITPR1 (inositol 1,4,5-trisphosphate receptor type 1)
- KCNC3 (potassium voltage-gated channel subfamily C member 3)
- KIF1A (kinesin family member 1A)
- KIF1C (kinesin family member 1C)
- MARS2 (methionyl-tRNA synthetase 2, mitochondrial)
- NEU1 (neuraminidase 1)
- PDYN (prodynorphin)
- PIK3R5 (phosphoinositide-3-kinase regulatory subunit 5)
- PLA2G6 (phospholipase A2 group VI)
- PLP1 (proteolipid protein 1)
- POLR3A (RNA polymerase III subunit A)
- POLR3B (RNA polymerase III subunit B)
- PPP2R2B (protein phosphatase 2 regulatory subunit Bbeta)
- PRICKLE1 (prickle planar cell polarity protein 1)
- PRICKLE2 (prickle planar cell polarity protein 2)
- PRKCG (protein kinase C gamma)
- PRNP (prion protein (Kanno blood group))
- SACS (sacsin molecular chaperone)
- SCN8A (sodium voltage-gated channel alpha subunit 8)
- SFXN4 (sideroflexin 4)
- SLC20A2 (solute carrier family 20 member 2)
- SPART (spartin)
- SPTBN2 (spectrin beta, non-erythrocytic 2)
- TBP (TATA-box binding protein)
- TECPR2 (tectonin beta-propeller repeat containing 2)
- TTC19 (tetratricopeptide repeat domain 19)
- UCHL1 (ubiquitin C-terminal hydrolase L1)
- VLDLR (very low density lipoprotein receptor)
- WDR81 (WD repeat domain 81)
